Chromosome 6
Sus scrofa, miEAA, miRBase Chromosomes precursor

microRNAs (25):
ssc-let-7e ssc-mir-101-2 ssc-mir-10386 ssc-mir-125a ssc-mir-133a-2 ssc-mir-150-1 ssc-mir-186 ssc-mir-187 ssc-mir-200b ssc-mir-2320 ssc-mir-30c-1 ssc-mir-30e ssc-mir-328 ssc-mir-371 ssc-mir-429 ssc-mir-4331-1 ssc-mir-551a ssc-mir-6782 ssc-mir-769 ssc-mir-935 ssc-mir-9816 ssc-mir-9829 ssc-mir-9842 ssc-mir-9861 ssc-mir-99b
